small upper incisors
Mus musculus, Mouse Genome Informatics, Mammalian Phenotype annotations of single-gene genotypes

reduced size of the upper set of long teeth that are the most anterior and prominent in the jaw

Identifier: MP:0030081
Synonyms: decreased maxillary incisor size; decreased upper incisor size; reduced maxillary incisor size; reduced upper incisor size; small maxillary incisors
Parent terms: is a small incisors; is a abnormal upper incisor morphology
Child terms with annotated genes: short upper incisors (6)

Genes whose perturbation gives this phenotype (2):
- Evc2 (EvC ciliary complex subunit 2): Evc2<tm1.1Mis>/Evc2<tm1.1Mis> PMID:26219237
- Grem2 (gremlin 2, DAN family BMP antagonist): Grem2<tm1Lex>/Grem2<tm1Lex> PMID:24686385

Further genes annotated to more specific terms (5):
Amelx Dlx5 Lmna Mmp14 pc
